PMC7345510-12957 2020 1896 MOESM2 ESM.xlsx-down-Gene Symbol
Homo sapiens, Enrichr library Rummagene signatures

Study: PMC7345510
Set type: gene sets mined from supplementary tables of open-access papers
Resource: https://rummagene.com/

Labelled down (94):
PALM3, NUTM2D, CIITA, KCNC3, ANGPTL4, OR52B2, P2RY12, PDK4, WNT8B, IFI27, AMH, POU4F1, H2AC8, PTCD1, F8A2, SLCO2B1, PXT1, SGK3, NDRG1, PHKG2, ZNF608, UPP2, DYNLT2, BEND5, FPGT,
RSPH10B, RSPH10B2, RSPH4A, SPRY1, TCAF2, APLN, CYP46A1, HBD, COXFA4L2, PYCR3, SLAMF8, TBXA2R, RILP, H2AC4, ATP4A, HILPDA, SHOC1, PPFIA4, RAPGEF4, CD96, B3GALT9, NOXO1, SCG3, NUTM2A, DPYSL4,
NUTM2G, ERICH2, RBM14, ZP1, FSBP, HBB, CNTNAP5, NUTM2F, PFKFB4, PTGIR, SIAE, CALHM5, FGF13, RBM14-RBM4, TULP2, BHLHE41, SCUBE3, TCAF2C, CTRL, SMTNL1, NEFM, TPBGL, DHRS2, IFI27L2, C8orf44-SGK3,
F8A3, NOG, MYH2, OPN1SW, NUTM2E, PARP2, C2CD4D, LNP1, STC1, SLC9A3, CA12, F8A1, RCOR2, NUTM2B, YOD1, IFI27L1, FAM53B, EFHB, NIM1K
